SHANK1
Homo sapiens, Harmonizome dataset NURSA Protein-Protein Interactions

SH3 and multiple ankyrin repeat domains 1.  (NCBI Entrez Gene Database, 50944)

Link: http://www.ncbi.nlm.nih.gov/gene/50944
Set type: interacting protein
Association: protein-protein associations by co-occurrence of proteins in complexes recovered using IP-MS
Measurement: protein complex by immuno-precipitation followed by mass spectrometry

Genes (9):
- DMXL2 (Dmx like 2)
- EPHA4 (EPH receptor A4)
- ZNF292 (zinc finger protein 292)
- PPP1R12A (protein phosphatase 1 regulatory subunit 12A)
- DGKI (diacylglycerol kinase iota)
- DNM3 (dynamin 3)
- DNM2 (dynamin 2)
- VCPIP1 (valosin containing protein interacting protein 1)
- AFG1L (AFG1 like ATPase)
